Organism: Homo sapiens
Source: Probes & Drugs

Targets (26):
- AMPC: biochemical pActivity 5.8
- ARRB1 (arrestin beta 1): biochemical pActivity 5.49
- CHRM1 (cholinergic receptor muscarinic 1): agonist; biochemical pActivity 4.6; cellular pActivity 6.16
- CHRM2 (cholinergic receptor muscarinic 2): biochemical pActivity 7.07
- CHRM3 (cholinergic receptor muscarinic 3): biochemical pActivity 7.07
- CHRM4 (cholinergic receptor muscarinic 4): biochemical pActivity 7.07
- CHRM5 (cholinergic receptor muscarinic 5): biochemical pActivity 7.07
- CHRNA10 (cholinergic receptor nicotinic alpha 10 subunit): biochemical pActivity 7.37; cellular pActivity 4.4
- CHRNA2 (cholinergic receptor nicotinic alpha 2 subunit): biochemical pActivity 7.46
- CHRNA3 (cholinergic receptor nicotinic alpha 3 subunit): biochemical pActivity 6.14
- CHRNA4 (cholinergic receptor nicotinic alpha 4 subunit): biochemical pActivity 5.14
- CHRNA5 (cholinergic receptor nicotinic alpha 5 subunit): biochemical pActivity 7.37; cellular pActivity 4.4
- CHRNA6 (cholinergic receptor nicotinic alpha 6 subunit): biochemical pActivity 7.37; cellular pActivity 4.4
- CHRNA7 (cholinergic receptor nicotinic alpha 7 subunit): biochemical pActivity 4.11; cellular pActivity 5.1
- CHRNA9 (cholinergic receptor nicotinic alpha 9 subunit): biochemical pActivity 7.37; cellular pActivity 4.4
- CHRNB2 (cholinergic receptor nicotinic beta 2 subunit): biochemical pActivity 5.0; cellular pActivity 5.8
- CHRNB3 (cholinergic receptor nicotinic beta 3 subunit): biochemical pActivity 7.37; cellular pActivity 4.4
- CHRNB4 (cholinergic receptor nicotinic beta 4 subunit): biochemical pActivity 4.52; cellular pActivity 4.71
- CHRND (cholinergic receptor nicotinic delta subunit): biochemical pActivity 5.3
- GAA (alpha glucosidase): biochemical pActivity 5.0
- GALR3 (galanin receptor 3): cellular pActivity 5.78
- HTR1A (5-hydroxytryptamine receptor 1A): cellular pActivity 6.82
- PGR (progesterone receptor): biochemical pActivity 4.54
- PTPN11 (protein tyrosine phosphatase non-receptor type 11): biochemical pActivity 5.6
- SMN1 (survival of motor neuron 1, telomeric): biochemical pActivity 4.6
- TBXA2R (thromboxane A2 receptor): cellular pActivity 6.47

Compound: ACETYLCHOLINE
